Disease: Noonan syndrome with multiple lentigines 1
Species: Xenopus tropicalis
Database: Alliance of Genome Resources disease annotations
Description: A Noonan syndrome with multiple lentigines that has material basis in heterozygous mutation in the PTPN11 gene on chromosome 12q24.
Identifier: DOID:0080548
Synonyms: LEOPARD syndrome 1; LPRD1
Parent terms: is a Noonan syndrome with multiple lentigines
Evidence codes: IEA electronic annotation

Associated genes (1):
- ptpn11 (protein tyrosine phosphatase, non-receptor type 11): implicated via orthology, IEA based on PTPN11 (Hsa)
